# RERFLCAI LUNG

Organism: Homo sapiens
Source: Enrichr library Cancer Cell Line Encyclopedia
Set type: genes highly expressed in a cancer cell line relative to other lines
Resource: https://portals.broadinstitute.org/ccle/home

Genes (54):
- KISS1 (KiSS-1 metastasis suppressor)
- LOC440028
- VGLL2 (vestigial like family member 2)
- USP14 (ubiquitin specific peptidase 14)
- DPH3 (diphthamide biosynthesis 3)
- RBP7 (retinol binding protein 7)
- CCDC174 (coiled-coil domain containing 174)
- BPI (bactericidal permeability increasing protein)
- OXNAD1 (oxidoreductase NAD binding domain containing 1)
- TRNT1 (tRNA nucleotidyl transferase 1)
- FGF1 (fibroblast growth factor 1)
- LSM3 (LSM3 homolog, U6 small nuclear RNA and mRNA degradation associated)
- SHE (Src homology 2 domain containing E)
- LOC344595
- THUMPD3 (THUMP domain 3 tRNA guanosine methyltransferase)
- BRK1 (BRICK1 subunit of SCAR/WAVE actin nucleating complex)
- IPO7 (importin 7)
- MIR503HG (MIR503 host gene)
- CHCHD4 (coiled-coil-helix-coiled-coil-helix domain containing 4)
- OXTR (oxytocin receptor)
- PSMA1 (proteasome 20S subunit alpha 1)
- METTL6 (methyltransferase 6, tRNA N3-cytidine)
- CAPN7 (calpain 7)
- TNFSF4 (TNF superfamily member 4)
- L3MBTL4 (L3MBTL histone methyl-lysine binding protein 4)
- LHFPL4 (LHFPL tetraspan subfamily member 4)
- CFLAR-AS1 (CFLAR antisense RNA 1)
- LINC02901 (long independently transcribed non-coding RNA 2901)
- USP47 (ubiquitin specific peptidase 47)
- RALBP1 (ralA binding protein 1)
- WIPF3 (WAS/WASL interacting protein family member 3)
- ATG7 (autophagy related 7)
- SYT9 (synaptotagmin 9)
- CENPI (centromere protein I)
- PTPN2 (protein tyrosine phosphatase non-receptor type 2)
- RAF1 (Raf-1 proto-oncogene, serine/threonine kinase)
- SEC13 (SEC13 homolog, nuclear pore and COPII component)
- SAMD3 (sterile alpha motif domain containing 3)
- RAD18 (RAD18 E3 ubiquitin protein ligase)
- OGG1 (8-oxoguanine DNA glycosylase)
- MKRN2 (makorin ring finger protein 2)
- GBX2 (gastrulation brain homeobox 2)
- JAGN1 (jagunal vesicle mediated transporter 1)
- RBSN (rabenosyn, RAB effector)
- SFTA1P (surfactant associated 1, lncRNA)
- LOC400680
- HACL1 (2-hydroxyacyl-CoA lyase 1)
- KRTAP4-8 (keratin associated protein 4-8)
- TMEM43 (transmembrane protein 43)
- CAVIN2 (caveolae associated protein 2)
- UTS2 (urotensin 2)
- TATDN2 (TatD DNase domain containing 2)
- LOC442075
- DAW1 (dynein assembly factor with WD repeats 1)
